Organism: Homo sapiens
Source: Harmonizome dataset DISEASES Text-mining Gene-Disease Association Evidence Scores
Set type: disease
Association: gene-disease associations from automated text-mining of biomedical literature
Measurement: association by text-mining

Genes (198):
TP53, KRT7, MB, SYP, ERBB2, ABRAXAS1, ENO2, AFP, PTHLH, ESR1, PGR, PPP2R1A, KRT20, NRAS, GFAP, CD34, MYOG, CALB2, KRAS, HRAS, KRT14, MYCT1, CHCHD7, CALD1, KRT5,
B3GAT1, ARID1A, CTNNB1, CGRRF1, TXNDC17, PLAG1, ACP3, CTPS2, CST11, CAPN6, BAZ1A, PTEN, EGFR, PIK3CA, CDH1, CHGA, HMGA2, MLANA, SS18, MKI67, WT1, MIP, NCAM1, BCAT2, PIP,
SERPINA6, MON1A, DYNC1I2, MUC20, MYOD1, PPP2R5C, CD68, KRT8, MIRLET7B, NKX2-1, ANKS1A, RNASEH2A, EWSR1, MDM2, KRT18, DES, BCAT1, CTDSP2, MIB1, CDKN2A, STT3A, ALPP, ALPG, ALPL, HBA1,
CSHL1, MUC6, BRCA1, CLDN10, SMUG1, ZNF135, HBA2, MLH1, DHFR, PAX8, CTPS1, BEST2, ZEB2, PTH, SPOP, PCNA, CLEC2A, CES2, AR, SHPK, KIT, SGTA, HMGA1, TG, PAPSS1,
IVL, KLK3, TCEA1, MSH6, SLC25A19, TRPC5, TWIST1, DMRTA1, PDGFRB, CCND1, TNF, TFDP3, ZEB1, ALB, CCK, TWIST2, IL2, MSH2, ESR2, ACTA1, THBS4, SLC22A2, FCGR1A, MET, DKKL1,
SEBOX, GNRH1, NMB, ARID1B, GLS, AKR1C1, LIN28B, FN1, UPRT, CTSE, TNC, VEGFA, TLE1, CAT, CD99, ALK, AOX1, MUC1, POLK, ACR, XRCC2, INTS11, PDGFRA, CTSH, CD6,
CALCA, SLC67A1, MUC5B, CHMP2A, RAD51C, ADAR, F2R, AZGP1, GPC3, CYS1, KITLG, EPM2A, MUC2, MATN3, FGFR2, NHS, ERBB4, CD24, WIPF2, MUC4, INHA, MAF, HNF1B, DICER1, PTGS2,
GATA4, CYP2C19, SP1, BMP2, CYP2E1, CYP2D7, F8, CYP2D6, AMH, CDKN1A, LOXL2, SNAI2, CDKN1B, TERT, CDH2, MAGEC1, DECR1, SNAI1, CD151, BARD1, UBA52, BRCA2, CSN1S1

Gene set: mixed cell type cancer
A cell type cancer that has_material_basis_in abnormally proliferating cells derived_from two germinal layers of tissue. (Human Disease Ontology, DOID_154)
